Organism: Homo sapiens
Source: Harmonizome dataset GeneRIF Biological Term Annotations
Set type: biological term
Association: gene-biological term associations from literature-supported statements describing functions of genes
Measurement: association by literature curation

Genes (54):
DNASE1 PI4KA GUSB GBF1 BRCA1 FOLH1 TPP1 ESR1 BMP7 BMP2 F8 FCGRT SLAMF1 CALCA MIR145 SPSB2 LMAN2 FCER1A KIT PI4KB TRPV1 STAT3 CYP2B6 MET THY1
CASP3 SOX2 OXTR ERBB2 MAVS HGF CXADR SLC4A4 BIRC5 NFKB1 EGFR ISG15 GLB1 PADI2 KCNN4 SGSH TERT TICAM1 VWF BRCA2 TFRC POU5F1 ABCG2 ATP7A PRNP
B2M TP53 RPGRIP1 FLT3LG

Gene set: canine
